GO term: CDP-diacylglycerol-inositol 3-phosphatidyltransferase activity
Species: Schizosaccharomyces pombe
Database: Gene Ontology annotations
Description: Catalysis of the reaction: myo-inositol + CDP-diacylglycerol = 1-phosphatidyl-1D-myo-inositol + CMP + H+.
Identifier: GO:0003881
Synonyms: phosphatidylinositol synthase activity
Parent terms: is a CDP-alcohol phosphatidyltransferase activity
Aspect: molecular function
Evidence codes: EXP inferred from experiment; IBA biological aspect of ancestor; IEA electronic annotation

Genes annotated directly (1):
- pis1 (CDP-diacylglycerol--inositol 3-phosphatidyltransferase): enables, EXP (part of phosphatidylinositol biosynthetic process) PMID:1324908; IEA; IBA
